Organism: Homo sapiens
Source: miEAA, miRPathDB GO Biological process mature

microRNAs (6):
hsa-miR-675-5p, hsa-miR-26a-5p, hsa-miR-29a-3p, hsa-miR-29b-3p, hsa-miR-106b-3p, hsa-miR-29c-3p

microRNA set: demethylation
